Kinase: PDK4 (pyruvate dehydrogenase kinase 4)
Organism: Homo sapiens
Source: KEA3, prePPI library
Content: binding partners predicted by PrePPI

Interacting proteins (99):
SNCA, SDHD, DLD, STAT3, NNT, PPP1R3C, SHC1, SUCLG1, STAT5A, PDK3, YWHAE, ME3, PPP1R3D, GRK2, GCK, YWHAQ, STAT1, DBT, ACACB, DST, PPARG, COQ7, PDP1, FYN, MDH1B,
AKT1, HSP90AB1, CSNK2A1, SIN3A, NMNAT2, CPT1A, SRC, SDHB, NR1H2, RBP4, JAK2, STAT5B, ADIPOQ, IRS2, NR1H3, TPK1, BCKDK, PDP2, SUCLA2, HSPA8, PTGES3, PDK1, PDPR, GPHN, SYNE1,
AKT2, PDHX, APP, ABL1, PDK4, PRKAA1, MAN2A1, FBP2, DPH5, MORC4, RPS2, ACACA, DPH3, LEP, PIK3CA, DLAT, SUCLG2, PRKAG1, GSK3B, PFKFB1, SIRT1, PFKFB2, INPPL1, LYN, PPARA,
ACOT12, PPARGC1A, YWHAZ, PLCG2, SDHC, PIK3R3, FBP1, DLST, HSPA4, SORBS1, CAND1, GNMT, GRB10, GPD1, PDHA1, PDK2, PC, MLYCD, MOCS1, CRYAB, MAN2A2, PRKAG2, GPT, TRIM63
